GO term: cumulus cell differentiation
Species: Rattus norvegicus
Database: Gene Ontology annotations
Description: The process in which a subpopulation of granulosa cells surrounding the oocyte acquires the specialized features of an ovarian cumulus cell.
Identifier: GO:0001549
Synonyms: ovarian cumulus cell differentiation
Parent terms: is a developmental process involved in reproduction; is a granulosa cell differentiation; part of antral ovarian follicle growth; part of fused antrum stage
Aspect: biological process
Evidence codes: IEA electronic annotation; ISO sequence orthology

Genes annotated directly (2):
- Npr2 (natriuretic peptide receptor 2): involved in, ISO
- Nppc (natriuretic peptide C): involved in, IEA; ISO
